# Splat_425, allen brain

Organism: Homo sapiens
Source: Human Reference Atlas ASCT+B tables
Organ: allen brain
References: Siletti, Kimberly et al. 2022. "Transcriptomic diversity of cell types across the adult human brain." bioRxiv. https://doi.org/10.1101/2022.10.12.511898; https://doi.org/10.1101/2022.10.12.511898

Gene markers (4):
ESR1, LHX6, NR2F2-AS1, SATB1-AS1

Located in: gray matter of forebrain
